GO term: positive regulation of chromosome segregation
Species: Sus scrofa
Database: Gene Ontology annotations
Description: Any process that activates or increases the frequency, rate or extent of chromosome segregation, the process in which genetic material, in the form of chromosomes, is organized and then physically separated and apportioned to two or more sets.
Identifier: GO:0051984
Synonyms: up regulation of chromosome segregation; up-regulation of chromosome segregation; upregulation of chromosome segregation
Parent terms: is a regulation of chromosome segregation; is a positive regulation of cell cycle process
Regulates: positively regulates chromosome segregation
Child terms with annotated genes: positive regulation of attachment of spindle microtubules to kinetochore (5); positive regulation of mitotic sister chromatid segregation (7)
Aspect: biological process
Evidence codes: IEA electronic annotation

Genes annotated directly: involved in, IEA (6):
CDC6, NCAPG2, NUMA1, SMC2, SMC4, SMC6

Further genes annotated to more specific terms (10):
LOC102165761, AURKB, SKA1, KAT2B, CDK1, SIRT2, SKA3, BECN1, KAT5, MAD2L1BP
